# embryonic digestive tract development

Organism: Bos taurus
Source: Gene Ontology annotations
Aspect: biological process
Evidence codes: IEA electronic annotation; ISS sequence or structural similarity

The process whose specific outcome is the progression of the gut over time, from its formation to the mature structure during embryonic development. The gut is the region of the digestive tract extending from the beginning of the intestines to the anus.

Genes annotated directly (1):
- TGFB2 (transforming growth factor beta 2): involved in, ISS

Genes annotated directly: involved in, IEA (4):
CXCL8, PKDCC, SALL1, STRA6

Further genes annotated to more specific terms (5):
FOXF1, ID2, NIPBL, SIX2, TCF21

Identifier: GO:0048566
Parent terms: is a digestive tract development; is a embryonic organ development
Child terms with annotated genes: embryonic digestive tract morphogenesis (5); embryonic ectodermal digestive tract development (1)
